Relations of Homo sapiens HGSNAT in curated interaction databases, through Pathway Commons

HGSNAT interacts with ASIC4 (BioGRID) [PMID 33961781]; C15orf32 (BioGRID) [PMID 33961781]; ENTPD2 (BioGRID) [PMID 33961781]; JMJD4 (IntAct/BioGRID) [PMID 24981860]; MST1R (IntAct/BioGRID) [PMID 35384245]; NPC1 (BioGRID) [PMID 33144569]; NRN1 (BioGRID) [PMID 33961781]; RIGI (BioGRID) [PMID 32513696]; SLC1A5 (BioGRID) [PMID 24981860]; TRABD (BioGRID) [PMID 24981860].